Organism: Canis lupus familiaris
Source: Gene Ontology annotations
Aspect: molecular function
Evidence codes: IBA biological aspect of ancestor; IEA electronic annotation

Genes annotated directly (1):
- RSPO2 (R-spondin 2): enables, IBA

Genes annotated directly: enables, IEA (6):
SCUBE3, BMP7, PYCARD, BMP3, BMP4, CDH5

GO term: BMP receptor binding
Binding to a BMP receptor.
Identifier: GO:0070700
Synonyms: bone morphogenetic protein receptor binding
Parent terms: is a transmembrane receptor protein serine/threonine kinase binding
